Disease: Spondyloepimetaphyseal dysplasia, Missouri type
Species: Homo sapiens
Database: Orphanet rare diseases and associated genes
Description: Spondyloepimetaphyseal dysplasia, Missouri type is characterized by moderate-to-severe metaphyseal changes, mild epiphyseal involvement, rhizomelic shortening of the lower limbs with bowing of the femora and/or tibiae, coxa vara, genu varum and pear-shaped vertebrae in childhood.
Identifier: ORPHA:93356
Parent terms: is a Spondyloepiphyseal dysplasia and spondyloepimetaphyseal dysplasia

Associated genes (1):
- MMP13 (matrix metallopeptidase 13): disease-causing germline mutation(s)
